Relations of Homo sapiens PDIA2 in MSigDB transcription factor motif sets, through Pathway Commons

PDIA2 has its expression controlled by AR; ARNT; MAX; MYC; MYCN; PAX4; TCF3.